Organism: Mus musculus
Source: Gene Ontology annotations
Aspect: molecular function
Evidence codes: IDA direct assay; IEA electronic annotation; IPI physical interaction; ISO sequence orthology; ISS sequence or structural similarity

Genes annotated directly (20):
- Sox9 (SRY (sex determining region Y)-box 9): enables, ISO; IEA
- Tcf3: enables, IPI with Ascl2 PMID:10611232; IPI with Hand1 PMID:10611232; IPI with Tcf15 PMID:15226298; IPI with Twist1 PMID:23395635; 4 more
- Bhlhe41 (basic helix-loop-helix family, member e41): enables, IPI with Bmal1 PMID:12397359; IDA PMID:12657651; IPI with Bhlhe41 PMID:17487425; IEA; 1 more
- Ikzf4 (IKAROS family zinc finger 4): enables, IPI with Myod1 (has input Myod1) PMID:22638570
- Id3 (inhibitor of DNA binding 3): enables, IPI with UniProtKB:P15923-1 PMID:8759016
- Fhl2 (four and a half LIM domains 2): enables, IPI with Hand1 PMID:15509787
- Scx: enables, IPI with UniProtKB:P21677 PMID:19828133; ISO
- Tcf21: enables, IPI with Tcf3 PMID:9545521; IEA; ISO
- Runx2: enables, IPI with Hand2 (has input Hand2) PMID:19144722; IPI with Hand1 (has input Hand1) PMID:19144722
- Hand1 (heart and neural crest derivatives expressed 1): enables, IPI with Tcf3 PMID:10611232; IEA; ISO
- Sirt1 (sirtuin 1): enables, ISS; IEA; ISO
- Sp1: enables, IPI with Bhlhe41 PMID:12657651
- Psmd9 (proteasome (prosome, macropain) 26S subunit, non-ATPase, 9): enables, ISO; ISS PMID:10567574
- Twist1: enables, IPI with Tcf3 PMID:23395635; IEA; ISO
- Figla (folliculogenesis specific basic helix-loop-helix): enables, IEA; ISO; ISS PMID:15044608
- Bmal1 (basic helix-loop-helix ARNT like 1): enables, IPI with UniProtKB:O14503 PMID:12397359; IPI with Bhlhe41 PMID:12397359; IPI with UniProtKB:O14503 PMID:15193144; IPI with UniProtKB:O14503 PMID:15560782
- Myod1 (myogenic differentiation 1): enables, IPI with UniProtKB:P15923-1 PMID:2503252
- Ncapg2 (non-SMC condensin II complex, subunit G2): enables, IDA (occurs in nucleus; has input Tal1; directly negatively regulates DNA-binding transcription factor activity, RNA polymerase II-specific) PMID:16673016; IDA (occurs in nucleus; has input Tcf3; directly negatively regulates DNA-binding transcription factor activity) PMID:16673016
- Tcf15: enables, IPI with Tcf3 PMID:15226298; IPI with Tcf3 PMID:23395635
- Ascl2: enables, IPI with Tcf3 PMID:10611232

Genes annotated directly: enables, IEA; ISO (8):
- Ascl1
- Isl1
- Map3k10 (mitogen-activated protein kinase kinase kinase 10)
- Bhlhe40 (basic helix-loop-helix family, member e40)
- Smad3 (SMAD family member 3)
- Foxh1 (forkhead box H1)
- Usf2
- Usf1

Genes annotated directly: enables, ISO (5):
- Ube2i (ubiquitin-conjugating enzyme E2I)
- Ep300 (E1A binding protein p300)
- Tcf12
- Tcf4
- Lmo2 (LIM domain only 2)

Further genes annotated to more specific terms (6):
Crebbp, Csrp3, Kdm1a, Klf5, Mos, Tsc22d3

GO term: bHLH transcription factor binding
Binding to a basic Helix-Loop-Helix (bHLH) superfamily of transcription factors, important regulatory components in transcriptional networks of many developmental pathways.
Identifier: GO:0043425
Parent terms: is a DNA-binding transcription factor binding
Child terms with annotated genes: MRF binding (8)
